DEAR3 binding targets
Arabidopsis thaliana, Plant Cistrome DAP-seq (O'Malley et al. 2016)

Family: AP2EREBP
Product: DREB and EAR motif protein 3
GEO sample: GSM1925074
Assay: DAP-seq on native, methylated leaf genomic DNA
Peaks: 3110
Target rule: peak summit from 1,000 bp upstream to 200 bp downstream of the gene start

Genes with a peak near their start (1078):
AT4G17453, POM1, LCAT3, AT5G05550, CRR21, NIMIN-2, AT3G48550, AT5G55508, AT3G07480, NF-YC1, AT1G09280, TRXF1, AT4G36945, SGT1B, MIR777, AT1G72175, emb1129, AT5G17980, AT1G28660, AT1G18486, AT1G17630, AT3G01850, GIP1, AT3G49230, LOI1,
AT3G42148, AT5G65100, AT3G57540, MYB56, AT5G02870, CLE14, AT1G05136, AT5G63410, AT1G72170, NAGK, AT4G29440, AT5G01595, AT2G41120, AT3G48600, AT1G01930, COR47, AT5G61290, AT3G54630, AT1G79660, AT1G01940, GLDH, PRA1.B2, ETFBETA, AT3G24530, AT1G77840,
AT5G21080, AT5G01970, AT5G16210, PRS3, AT5G51900, ECS1, AT3G09630, PRMT11, RBL3, AT2G44640, AT5G06755, AT5G11720, AT5G11850, AT1G61575, AT5G66060, GH9B7, AT4G04223, AT2G37585, AT2G25760, CER9, AT1G27470, TT5, AT4G29640, AT4G18030, AT3G25060,
AT1G03520, AT1G21790, AT4G00872, XLG2, PORB, ACR7, LRL3, AT5G58450, AT4G14300, AT1G29720, AT1G51410, ERD10, AT5G39370, GALS1, AT3G02790, AT4G19830, AT3G44950, AT2G40200, BOR5, HDA9, AT1G11640, AT2G01720, AT2G15345, WRKY8, AT5G65860,
TBL43, AT1G01230, GRX480, DPA4, AT1G63230, AT3G50651, EXPB3, CHR1, OEP7, AT1G80060, AT3G43583, AT4G28405, AT3G20390, MEI1, RAP2.10, PUB45, AT3G55350, SPA2, UCC3, AT3G09505, GSA1, RPE, AT4G13860, AT3G51500, AT4G14096,
AHP5, SYP61, AT5G27980, AT4G09587, AT2G43490, ATB' GAMMA, AT5G35960, NF-YB3, AT2G41760, AT1G48170, AGL58, AT3G19630, AT2G45161, AT2G42320, AT2G25697, EMB2730, AT5G60990, QUA1, AT5G57100, AT2G47844, AT4G13615, NRS/ER, AT3G24840, AT5G02615, AT3G55680,
PERK15, PLA-I{beta]2, AT1G60380, AFH1, AT4G02820, CCD7, UDG4, TPR2, AT5G38720, AT2G41178, AIRP2, AT5G58100, AT1G60230, AT2G04280, AT4G07950, SEC15A, AT5G63830, IQD3, CDC48C, AT1G73020, AT2G33655, AT4G31460, GLCAK, AMK2, AT4G22490,
AT5G06440, PHT1;7, AT4G17180, AP4.3A, AT3G15180, AT3G13910, AT5G67455, NAR1, AT5G65880, PRP4, AT2G30830, PP2-A1, ERF53, AT1G71280, AT1G29785, MCT2, AT1G14590, AT4G31480, RALFL24, AT3G14870, AT5G15581, MAGO, AT5G02650, AT1G29530, AT2G38730,
AT1G27210, ATP-PRT2, BAM6, AT4G31830, AT4G12650, GDU6, MYB5, AT2G38365, AT1G72070, KEA4, AT4G34090, AT3G04600, AT4G08555, AT4G02655, AT4G10740, AT4G38810, AT1G75870, AT3G41761, AT4G01400, AT1G11930, AT1G62330, PSB29, PFK2, AT1G26160, AT5G03660,
SDE5, AT2G32820, AT4G07965, AT4G34272, EML3, AT3G19990, NAKR2, AT3G50845, CEV1, AMR1, BGAL3, AT5G42635, PAP21, AT5G63300, AT2G31930, AT5G05570, AT5G20225, AT1G10747, ADA2A, HVA22E, SPL1, AT3G57570, AT2G25130, MRPL11, AT5G10130,
AT4G30097, AT3G46050, AT1G04910, AT2G46520, CDI, AT2G37370, AT2G45780, AT1G04684, AT5G40540, AT1G55365, AT3G28330, AT1G73875, GH3.1, AT5G15520, AT1G01990, EYE, AT5G49110, AT5G67020, AT4G14530, PTAC13, AT3G49820, AT5G18590, AFP2, AT5G65300, XT2,
AT4G10270, AT5G57300, AT3G45740, AT5G01170, AT1G10980, RHA1, TBL41, TBL2, cPT4, AT4G03460, AT3G50270, AT3G07470, AT4G14840, AT1G55040, AT5G66840, AT3G01620, AT4G14320, ABCG5, GATA7, CLPP6, AT5G01881, ATCHR12, GH9A1, AT4G09560, MYB102,
AT5G48760, AT1G76020, AT3G24060, AT4G21580, AT4G30100, PUB43, AT1G22410, AT4G20210, FRS2, AT3G56120, GSTT2, GAUT9, PWP2, AT3G50925, AT4G14290, AT3G15520, MSL3, AT5G54165, AT4G20030, AT4G10390, AT1G51090, RHS12, AT3G19274, RECQ4A, AT3G41979,
CDKB1;2, AT5G43410, AT4G36960, OPR1, AT1G50270, AT4G38560, NodGS, AT3G45965, AT1G20270, Lhca6, AT4G02420, WIH1, OVA5, TOM22-I, AT1G66235, AT4G37895, AT1G08890, EULS3, AT1G04945, HKL3, AT4G10130, AT5G39365, AT5G06700, AT4G15120, PQL3,
AT1G27480, KEA2, LSH2, AT2G44630, CLE43, AT5G15070, CPK4, AT3G07830, LBD9, AT4G12005, NKS1, AT3G60270, AT4G24170, AT4G39810, AtIPCS3, AT1G36150, AT1G33265, AT4G08867, AT1G18490, ABCI21, AT1G06330, AT3G11591, AT1G74240, AT1G15830, AHG1,
AT1G08165, SUT2, AT3G53170, MRLK, AT4G14330, GATL5, AT3G56270, AT2G13440, AT3G56740, PGL34, AT2G47850, AT5G06865, CRK32, AT1G05860, YUC7, ATA20, MORF1, FAP3, AT5G10340, PP2-B15, CESA2, FBS1, AT2G01020, AT4G38401, AT3G54510,
AT3G18880, NDF5, AT3G21790, AT3G02740, NEK3, AT3G01572, AT3G06470, MEF20, AT5G37170, UGT78D3, CESA1, AGO10, AT4G34310, AT1G54050, AT1G16680, SHV2, AT5G42450, CSTF77, PYL7, AT1G76185, RAD23B, AT3G60647, AT4G34480, RR10, P58IPK,
AT1G27990, POLA3, AT1G20280, AT5G58020, AT4G16980, DEAR2, AT4G34412, sks5, AT4G22580, AT5G15750, AT1G04200, VPS46.2, AT5G63350, BGLU3, AT5G54970, CNGC15, AT4G24231, AT3G24850, AT3G02640, AT3G50850, AT1G70620, AT2G33000, AT3G18535, AT5G46874, FRI,
GATA6, AT3G09310, AT2G41130, 3xHMG-box1, AT2G35920, 4CL8, AGF1, TOP3A, AT4G27720, AT3G04650, AT1G29470, AT5G39410, DHS1, AT2G37320, MES3, AT3G42150, APC1, AT1G71850, ADS2, MORF3, RCAR1, AT2G01010, AT5G14540, AT4G39838, AT2G04090,
TMT3, AT1G11850, PTR1, RKP, AT1G72530, PDIL1-5, AT3G30460, AT4G13990, AT5G45920, AT1G13780, AT5G03990, AT1G71530, AT1G11380, AT5G42210, ABCB1, AT4G31470, AT2G40600, RSW3, TRP1, PGPS2, AT3G19500, AT3G03320, AGL75, AT5G38730, PRA1.B4,
AT1G23600, AT5G54210, AT1G48590, AT5G28442, GG1, AT1G23560, AT4G29360, PME38, AT2G01023, AT1G23830, AT2G38870, AT4G21926, CPK15, HAP6, AT2G16990, VPS20.2, CYP709B2, AT5G47550, AT1G75860, AT3G53600, NAP57, AT2G42170, PRX52, UBP7, CSI1,
BSK10, AT4G23030, AT1G16520, AT2G34300, RWA2, AT5G41140, AT4G22380, AT1G29041, MUR3, HXK2, ROPGEF11, AT5G23360, AT3G14820, AT2G05590, ADK1, ERD3, RAB18, AT2G29520, AT1G02305, AT2G03360, GolS3, AT4G20840, AT3G15251, ckl4, AT4G38410,
AT3G07115, AT3G18870, AT3G45880, AT3G60810, AT4G38405, AT1G78560, AT1G62301, AARE, AT4G00870, AT3G07870, AT3G25210, HGPT, AT1G29790, AT4G04221, AT1G02710, AT4G39580, AT1G30800, AT4G21740, AT3G53370, AT4G09649, AKRP, SUS2, AT3G13500, AT4G00525, AT1G20132,
SPL12, AT5G50020, AT5G13030, AT3G29240, AT2G41231, TLP-3, ATGSTF13, TIM13, AT5G11610, AT5G18850, AT3G48460, AT2G33550, NRPB5, AT4G32700, AT2G46120, EMB175, AT3G09980, SWEET9, HTB2, NTRA, AT3G17400, TOR, AT5G62200, AT4G21140, CLE16,
AT4G11870, SHN2, TBL23, AT3G17720, ATMAP4K ALPHA1, AT4G10030, PDC3, AT3G15395, AT1G27150, AT4G12600, AT2G39360, AT5G35830, ATRER1C1, PRA1.B1, AT3G13175, AT2G01790, AT5G49138, AT3G52285, AT1G56085, AT1G29030, ABCG12, XXT5, HVA22D, sks15, LRS1,
AT3G61200, AT5G04160, GH9B8, FRS4, AT5G17830, AT3G17640, AT2G03565, AT3G13840, LTO1, AT1G78070, AT5G11900, AT4G22360, CRK42, AT5G05330, AT1G80745, EMB3135, AT5G01780, AT5G05240, AT5G58000, AT2G21130, ABR1, RSZ22, AT5G57310, RACK1C_AT, AT3G19920,
AT3G02645, CIPK18, AT3G27120, AT4G29400, PAT2, AT2G22900, AT1G73560, AT5G63690, HSFA3, AT1G23300, AT5G60460, AT2G01970, AT4G39952, AGP18, RIE1, ACO1, AT1G68568, AT3G50860, AT4G20220, DEAR3, AT2G46535, CNI1, CMPG1, Tic20-I, AT3G60805,
AT5G19900, BON2, PBC2, AT1G19960, ZWI, TCP17, AT5G60680, SBP3, ERF11, WRKY26, AT1G54670, CYP96A5, AT1G77680, BGLU8, ALG12, AT5G20160, AUF2, AT3G26930, AT3G10810, LOX5, AT3G01060, U2.2, PAO3, AT1G68270, AT3G25990,
AT5G08390, DIC3, AT1G11125, EMB2771, AT4G23420, MTO3, AT3G03890, AT4G34415, AT3G55840, AT5G55855, BSK7, HB-3, RAS1, AT5G12100, AT3G60897, AT5G47300, FLA15, EXLA2, AT3G07120, AT1G13820, AT5G49920, VAB1, PAPS3, SCO3, AT4G36105,
AT1G19310, AT4G38260, AT1G05562, AT3G44140, GATL3, AT2G36695, AT5G11240, AT1G06148, PDF1.5, PAO5, ATL43, AT3G01630, MIR172b, AT5G37130, AT5G05220, WOX13, HPL1, AT5G50360, TAF12, AT1G77880, AT4G22350, AT5G55505, AT5G66053, AT2G40233, CKS,
AT3G01860, AT5G62290, TET2, AT1G24577, AT1G04670, AT5G05180, PGIP1, AT5G03810, AT3G10439, AT5G54720, IMPA-2, RAD23A, AT3G01325, sks3, CCoAOMT1, AT1G78040, AT4G24830, AT4G02650, AT4G11911, MES6, AT1G72090, AT5G24580, AT1G10865, AT4G33060, EMB1674,
AT4G10140, AT3G30841, CESA5, AT5G52970, AT3G25805, AT1G32290, AT4G01410, AT1G69080, AT1G74370, AT4G28410, AT3G26610, AT5G43950, AT4G17718, AT5G39940, EXPA12, AT3G21781, AT3G60650, AT2G31940, AT1G71760, WRKY59, SPDS3, AT1G56080, AT5G42070, EXO84B, ABCC7,
AT1G63535, emb2742, AT4G22165, AT1G06640, ROC3, AT1G76380, AT1G62490, RIBA2, AT1G29270, AT3G15480, SLK1, AT3G60980, AXS2, AT1G71865, MYB97, AT1G09730, GulLO1, KIWI, PUX3, AT3G01760, GATL2, NHL1, AT5G17070, GIK, MTHFR2,
PIP1;4, DGR2, ENODL16, AT3G01430, AT2G33780, NRAMP2, AT1G71290, PDV1, AT1G08870, DDB2, AT2G24560, SCAMP2, AT5G63820, AT3G10440, PRA1.G1, AT3G60410, AT2G01422, Cand7, AT5G35870, AT1G17620, AT5G23520, AT2G30560, FU, AT4G23760, SNRK2.5,
AT5G64480, PRP39, AT1G29540, AT3G61720, BUBR1, AT2G37310, AT3G60730, AT4G30780, ROF1, AT3G51510, AT3G50650, LHCB6, AT4G36510, TAF13, AT1G53010, NTT, ADT1, AT5G05190, AT3G26130, AT3G55920, OPR2, AT2G01021, FTRA1, PRP1, ROL5,
MGT4, MLO5, AT2G42520, AT1G26650, AT1G47497, AT2G33690, AT5G20580, MKK5, AT5G61412, AT3G56260, PHS1, COL4, AT4G01700, AT1G13350, AT5G61710, GLIP6, AT5G37750, PRF5, PPa4, AT1G04930, BTI3, SNRK2.1, AT1G31240, AT3G50140, AT3G52561,
AT1G63540, MPK20, AT3G29300, ATTPPA, AT3G17920, AT1G25400, LTP2, WIP3, ASHR2, AT3G04270, LSF1, AT3G42660, RLK902, AT2G47610, AT5G66810, PRP2, AT4G36840, GAUT1, AT1G72080, AT3G27025, GalAK, AT3G07340, AT1G10690, AT3G19370, AT1G48160,
EBS3, SOL1, NAC058, PMH2, AT2G01480, AT5G06750, AT5G02450, GSTU6, AT2G25964, AT1G21680, AT1G54890, PRA1.E, AT2G19630, AT1G73750, MYB120, AT2G01680, AT5G53260, AT5G08200, AT1G28685, AT2G33051, AT5G01670, AT3G24180, AT4G14090, PAP25, AT4G26040,
AT4G29390, SPPL5, EXPA14, AT3G47840, AT3G29644, CYP718, AT4G03610, AT3G57780, AT1G64450, PLP3b, AT5G46600, AT4G11270, AT1G74545, AT1G75710, SYP32, AT4G22290, AT1G15825, HFR1, CAK4, AT1G78850, AT2G33300, IDD5, AT4G39795, AT2G10602, OEP16-1,
MPK4, AT2G43580, AT3G26950, AT4G36010, AT4G15970, AT1G69430, AT5G19440, COX17, AT3G50682, AT5G38820, PTAC3, ARCK1, SUVR4, AT3G52680, PFK5, AT3G18310, GAUT15, AT4G13130, CYCB2;4, AT2G37020, Tic20-II, LPP2, AT5G45910, ELF7, AT2G14255,
ENODL14, MSR1, XIB, AT4G13110, AT3G57470, AT1G01810, XTH8, AT1G79030, FBW2, AT1G76620, AT3G15240, RHM1, HAC5, ATS, AT1G55630, AT1G19110, ABCI19, AT2G05812, AT4G16970, XTH6, CCR1, CYP706A1, AT1G19500, AT4G12240, AT2G13660,
AT1G50450, BSK9, AT2G37580, NUDT6, AT4G19410, LEA4-5, AT5G40980, AT5G21090, AT1G25320, CCP2, SRF8, HPR3, AT1G24130, AT5G39580, AT2G04190, AT3G03270, AT5G03030, AT3G21215, AT1G11785, AT5G40310, AT1G32928, AT2G11462, AT5G01740, ETP1, AT3G51220,
PERK14, AT3G59052, BZO1, MSR2, AT1G14680, AT3G02900, AT5G37480, TPI, OFP12, AT5G47290, U60.2F, AT1G77830, AT1G70650, AT3G18282, TPR3, PTP1, AT2G40400, AT1G62010, GH9B18, AT5G41450, ALMT9, AT1G13930, AT3G28321, AT5G39581, SVL4,
eIFiso4G1, NP3, AT1G26640
